HEY1 (Homo sapiens): relations recorded in curated interaction databases

HEY1 interacts with ACTA2 (BioGRID) [PMID 33961781]; ACTB (BioGRID) [PMID 27129302, 33961781]; ACTBL2 (BioGRID) [PMID 33961781]; AKAP9 (BioGRID) [PMID 27129302]; APC (BioGRID) [PMID 27129302]; ARNT (BioGRID/HPRD) [PMID 10692439]; ATF2 (BIND) [PMID 15546613]; BCKDHA (BioGRID) [PMID 33961781]; BIRC6 (BioGRID) [PMID 27129302]; CCDC124 (BioGRID) [PMID 27129302]; CCDC78 (BioGRID) [PMID 27129302]; CCDC88A (BioGRID) [PMID 27129302]; CCT5 (BioGRID) [PMID 27129302]; CCT6A (BioGRID) [PMID 27129302]; CCT8 (BioGRID) [PMID 27129302]; CDC6 (BioGRID) [PMID 27129302]; CDK7 (BioGRID) [PMID 33961781]; CEP192 (BioGRID) [PMID 27129302]; CHUK (BIND) [PMID 15808510]; CREBZF (BioGRID) [PMID 22983008]; CSNK2A1 (BioGRID) [PMID 27129302]; CSNK2B (BioGRID) [PMID 27129302, 33961781]; CTNNB1 (BIND) [PMID 15592430]; DAZAP2 (IntAct/BioGRID) [PMID 32296183]; DCTN1 (BioGRID) [PMID 27129302].
HEY1 interacts with DDX46 (BioGRID) [PMID 27129302]; DDX5 (BioGRID) [PMID 27129302]; DERL2 (BioGRID) [PMID 24366871]; DPF3 (BioGRID) [PMID 26582913]; E2F1 (BIND) [PMID 11799067, 15706352]; E2F2 (BIND) [PMID 15706352]; E2F3 (BIND) [PMID 15706352]; E2F4 (BIND) [PMID 11799067, 15525513, 15706352, 15782160]; ELAVL1 (BioGRID) [PMID 19322201]; ERBB2 (BIND) [PMID 15380516]; ESR1 (BIND) [PMID 15808510]; EWSR1 (BioGRID) [PMID 27129302]; EZR (BioGRID) [PMID 27129302]; FAU (BioGRID) [PMID 27129302]; FBL (BioGRID) [PMID 27129302]; FBXO45 (BioGRID) [PMID 26068074, 33961781]; FBXW7 (HPRD) [PMID 11585921]; FEN1 (BioGRID) [PMID 27129302]; FLNA (BioGRID) [PMID 27129302]; FMNL1 (BioGRID) [PMID 27129302]; FOXH1 (IntAct/BioGRID) [PMID 32296183]; FRG1 (BioGRID) [PMID 27129302]; FUBP1 (BIND) [PMID 15502847]; GATA1 (HPRD) [PMID 15314183]; H4C1 (BIND) [PMID 15765097].
HEY1 interacts with H4C11 (BIND) [PMID 15765097]; H4C12 (BIND) [PMID 15765097]; H4C13 (BIND) [PMID 15765097]; H4C14 (BIND) [PMID 15765097]; H4C15 (BIND) [PMID 15765097]; H4C16 (BIND) [PMID 15765097]; H4C2 (BIND) [PMID 15765097]; H4C3 (BIND) [PMID 15765097]; H4C4 (BIND) [PMID 15765097]; H4C5 (BIND) [PMID 15765097]; H4C6 (BIND) [PMID 15765097]; H4C8 (BIND) [PMID 15765097]; H4C9 (BIND) [PMID 15765097]; HDAC1 (BIND) [PMID 15674334]; HECTD1 (BioGRID) [PMID 33961781]; HES1 (BioGRID) [PMID 19802006, 26068074, 27129302, 33961781]; HEY2 (IntAct/BioGRID) [PMID 19802006, 24366871, 26186194, 27129302, 28514442, 33961781]; HNF4A (BIND) [PMID 14988562]; HNRNPA1 (BioGRID) [PMID 27129302]; HNRNPA2B1 (BioGRID) [PMID 27129302]; HNRNPCL1 (BioGRID) [PMID 33961781]; HNRNPD (BioGRID) [PMID 27129302]; HNRNPH1 (BioGRID) [PMID 27129302]; HNRNPK (BioGRID) [PMID 27129302]; HNRNPLL (BioGRID) [PMID 27129302].
HEY1 interacts with HSP90AB1 (BioGRID) [PMID 27129302]; HSPA1A (BioGRID) [PMID 27129302, 33961781]; HSPA1B (BioGRID) [PMID 27129302, 33961781]; HSPA2 (BioGRID) [PMID 33961781]; HSPA5 (BioGRID) [PMID 27129302]; HSPA7 (BioGRID) [PMID 27129302, 33961781]; HSPA8 (BioGRID) [PMID 27129302, 33961781]; HUNK (IntAct) [PMID 35914814]; IFI35 (BIND) [PMID 15380516]; IQSEC1 (BioGRID) [PMID 27129302]; JUN (BIND) [PMID 15546613]; KRTAP6-2 (IntAct/BioGRID) [PMID 32296183]; LAPTM5 (BIND/IntAct/BioGRID/HPRD) [PMID 15231748]; MARK3 (BioGRID) [PMID 27129302]; MDM2 (BioGRID) [PMID 27129302]; MIS18BP1 (BioGRID) [PMID 27129302]; MTPAP (BioGRID) [PMID 33961781]; MYC (BIND) [PMID 15856024]; MYCBP2 (BioGRID) [PMID 26068074, 33961781]; MYOD1 (BioGRID/HPRD) [PMID 11279181]; NCOA3 (BIND) [PMID 15808510]; NFATC2 (BIND) [PMID 15897878]; NOLC1 (BioGRID) [PMID 27129302]; NONO (BioGRID) [PMID 27129302]; NOTCH1 (BioGRID) [PMID 24684754].
HEY1 interacts with NTRK3 (BioGRID) [PMID 24034695]; OLIG2 (IntAct) [PMID 35914814]; ORC2 (BIND) [PMID 15910003]; PCLAF (BioGRID) [PMID 27129302]; PITX2 (IntAct/BioGRID) [PMID 32296183]; PLEC (BioGRID) [PMID 27129302]; PLEKHB2 (IntAct/BioGRID) [PMID 32296183]; POLR2A (BIND) [PMID 15808510, 15899964]; PRKCD (BIND) [PMID 12805378]; PRKD2 (BIND/IntAct/BioGRID) [PMID 15231748]; PTBP3 (IntAct) [PMID 22575643]; PTOV1 (BioGRID) [PMID 24684754]; PTPN13 (BioGRID) [PMID 27129302]; RAB1A (BioGRID) [PMID 27129302]; RARA (BIND) [PMID 12805378]; RBL2 (BIND) [PMID 15525513]; RBPJ (BioGRID) [PMID 24684754]; REST (BIND) [PMID 15035981]; RPL11 (BioGRID) [PMID 27129302]; RPL12 (BioGRID) [PMID 27129302]; RPL15 (BioGRID) [PMID 27129302]; RPL22L1 (BioGRID) [PMID 27129302]; RPL23 (BioGRID) [PMID 27129302]; RPL8 (BioGRID) [PMID 27129302]; RPL9 (BioGRID) [PMID 27129302].
HEY1 interacts with RPL9P7 (BioGRID) [PMID 27129302]; RPL9P8 (BioGRID) [PMID 27129302]; RPS10 (BioGRID) [PMID 27129302]; RPS14 (BioGRID) [PMID 27129302]; RPS15A (BioGRID) [PMID 27129302]; RPS16 (BioGRID) [PMID 27129302]; RPS17 (BioGRID) [PMID 27129302]; RPS18 (BioGRID) [PMID 27129302]; RPS19 (BioGRID) [PMID 27129302]; RPS20 (BioGRID) [PMID 27129302]; RPS25 (BioGRID) [PMID 27129302]; RPS26P11 (BioGRID) [PMID 27129302]; RPS29 (BioGRID) [PMID 27129302]; RPS3 (BioGRID) [PMID 27129302]; RPS5 (BioGRID) [PMID 27129302]; RPS7 (BioGRID) [PMID 27129302]; S100P (BioGRID) [PMID 33961781]; SEL1L (BioGRID) [PMID 24366871]; SKIL (BIND/IntAct/BioGRID/HPRD) [PMID 15231748]; SKP1 (BioGRID) [PMID 26068074]; SMAD3 (BIND/IntAct/BioGRID/HPRD) [PMID 15231748]; SMAD9 (BIND/IntAct/BioGRID/HPRD) [PMID 15231748]; SMARCA4 (BIND) [PMID 15035981]; SMARCC2 (BIND) [PMID 15035981]; SNRNP27 (BioGRID) [PMID 27129302].
HEY1 interacts with SNRPB (BioGRID) [PMID 27129302]; SNRPD1 (BioGRID) [PMID 27129302]; SNRPD3 (BioGRID) [PMID 27129302]; SORT1 (BioGRID) [PMID 33961781]; SP1 (BIND) [PMID 15674334]; SPRYD3 (BioGRID) [PMID 33961781]; SPSB4 (BioGRID) [PMID 33961781]; STK38 (BioGRID) [PMID 27129302]; STK38L (BioGRID) [PMID 27129302]; SYNE1 (BioGRID) [PMID 27129302]; SYNE2 (BioGRID) [PMID 27129302]; SYVN1 (BioGRID) [PMID 24366871]; TAF1 (BIND) [PMID 15899964]; TCF7L2 (BIND) [PMID 16007074]; TENT5D (IntAct/BioGRID) [PMID 32296183]; TLE1 (BioGRID) [PMID 19321451, 33961781]; TMA7 (BioGRID) [PMID 27129302]; TNFSF14 (IntAct) [PMID 33179750]; TNKS (BioGRID) [PMID 27129302]; TNKS1BP1 (BioGRID) [PMID 27129302]; TP53 (BIND/BioGRID) [PMID 14623878, 15607964, 15674334, 22983008, 27129302]; TTN (BioGRID) [PMID 27129302]; TUBA1A (BioGRID) [PMID 27129302, 33961781]; TUBA1B (BioGRID) [PMID 27129302]; TUBA3D (BioGRID) [PMID 27129302].
HEY1 interacts with TUBA4A (BioGRID) [PMID 27129302]; TUBB (BioGRID) [PMID 27129302]; TUBB2A (BioGRID) [PMID 27129302]; TUBB3 (BioGRID) [PMID 27129302]; TUBB4A (BioGRID) [PMID 27129302]; TUBB4B (BioGRID) [PMID 27129302]; VCP (BioGRID) [PMID 27129302]; VIM (BioGRID) [PMID 27129302]; XRCC5 (BIND) [PMID 15910003]; YBX1 (BioGRID) [PMID 27129302]; YLPM1 (BioGRID) [PMID 27129302]; YTHDF1 (IntAct/BioGRID) [PMID 32296183]; ZBTB17 (BIND) [PMID 15856024]; ZNF236 (BIND) [PMID 15897878].